GO term: negative regulation of defense response
Species: Homo sapiens
Database: Gene Ontology annotations
Description: Any process that stops, prevents, or reduces the frequency, rate or extent of a defense response.
Identifier: GO:0031348
Synonyms: down regulation of defense response; down-regulation of defense response; downregulation of defense response
Parent terms: is a regulation of defense response; is a negative regulation of response to stimulus
Regulates: negatively regulates defense response
Child terms with annotated genes: negative regulation of antimicrobial humoral response (1); negative regulation of innate immune response (93); negative regulation of defense response to virus (16); negative regulation of inflammatory response (207); negative regulation of defense response to bacterium (6); negative regulation of behavioral fear response (1)
Aspect: biological process
Further genes annotated only to more specific terms: 301
Evidence codes: IEA electronic annotation

Genes annotated directly (2):
- MICA (MHC class I polypeptide-related sequence A): involved in, IEA
- MICB (MHC class I polypeptide-related sequence B): involved in, IEA
